# hair root sheath matrix

Organism: Mus musculus
Source: Alliance of Genome Resources curated wild-type expression
Aspect: anatomical structure

Genes expressed here (25):
- Msi1 (musashi RNA-binding protein 1): (TS28, immunohistochemistry) PMID:16400011
- Wnt5a (WNT family member 5A): (TS28, immunohistochemistry) PMID:29245976
- Bnc2 (basonuclin zinc finger protein 2): (TS28, immunohistochemistry) PMID:26923665; (TS28, knock-in reporter) PMID:26923665; 2 more
- Hoxd9 (homeobox D9): (TS27, RNA in situ) PMID:7779685; (TS28, RNA in situ) PMID:7779685
- Tcf7l1 (transcription factor 7 like 1 (T cell specific, HMG box)): (TS28, immunohistochemistry) PMID:11731231
- Snai2 (snail family zinc finger 2): (TS28, immunohistochemistry) PMID:20147965; (TS27, immunohistochemistry) PMID:20147965
- Bnc1 (basonuclin zinc finger protein 1): (TS27, immunohistochemistry) PMID:26923665; (TS28, immunohistochemistry) PMID:9810705
- Nsdhl (NAD(P) dependent steroid dehydrogenase-like): (TS27, immunohistochemistry) PMID:19631568
- Hoxd11 (homeobox D11): (TS28, RNA in situ) PMID:7779685; (TS27, RNA in situ) PMID:7779685
- Hoxd13 (homeobox D13): (TS27, RNA in situ) PMID:7779685
- Ezh2 (enhancer of zeste 2 polycomb repressive complex 2 subunit): (TS28, immunohistochemistry) PMID:19303854
- Cdh3 (cadherin 3): (TS27, immunohistochemistry) PMID:9226036
- Hoxa4 (homeobox A4): (TS27, RNA in situ) PMID:11091084
- Zfp157 (zinc finger protein 157): (TS27, knock-in reporter) PMID:23315963
- Gsdma3 (gasdermin A3): (TS28, immunohistochemistry) PMID:29245976
- Gtf2ird1 (general transcription factor II I repeat domain-containing 1): (TS28, knock-in reporter) PMID:17239664
- Mki67 (antigen identified by monoclonal antibody Ki 67): (TS28, immunohistochemistry) PMID:11731231; (TS28, immunohistochemistry) PMID:19303854
- Wnt4 (WNT family member 4): (TS28, RNA in situ) PMID:11520664
- Wnk1 (WNK lysine deficient protein kinase 1): (TS28, RNA in situ) PMID:23451271
- Krt17 (keratin 17): (TS28, immunohistochemistry) PMID:9786956
- Wnt10b (WNT family member 10B): (TS28, RNA in situ) PMID:11520664
- Wnt10a (WNT family member 10A): (TS28, RNA in situ) PMID:11520664
- Ctnnb1 (catenin beta 1): (TS28, immunohistochemistry) PMID:11731231
- Foxn1 (forkhead box N1): (TS28, RNA in situ) PMID:10559501
- Vip (vasoactive intestinal polypeptide): (TS28, immunohistochemistry) PMID:22811268

Identifier: EMAPA:35390
Parent terms: part of hair root sheath
